Organism: Homo sapiens
Source: Harmonizome dataset GeneSigDB Published Gene Signatures
Set type: PubMedID
Association: gene-PubMedID associations by PubMedID of publication reporting gene signature
Measurement: association by data aggregation

Genes (18):
CCNA1 CCNA2 CCNB1 CCNB2 CCNB3 CCND1 CCND2 CCND3 CCNE1 CCNE2 CCNH CDK2 CDK4 CDK6 CDK7 E2F1 E2F2 RB1

Gene set: 19749795-Table2
Study: PMID:19749795
Link: http://genesigdb.org/genesigdb/signaturedetail.jsp?signatureId=19749795-Table2
